Organism: Candida albicans SC5314
Source: Candida Genome Database phenotype annotations

Genes whose perturbation gives this phenotype (1):
- CAALFM_C503480CA (uncharacterized protein): null, homozygous diploid, classical genetics, 100- to 1000-fold reduction in growth of the mutant in comparison to the wild type PMID:22438810

Phenotype: metal resistance: decreased (silver(1+) nitrate)
Parent terms: is a metal resistance: decreased
